Organism: Homo sapiens
Source: Human Reference Atlas ASCT+B tables
Organ: allen brain
References: Siletti, Kimberly et al. 2022. "Transcriptomic diversity of cell types across the adult human brain." bioRxiv. https://doi.org/10.1101/2022.10.12.511898; https://doi.org/10.1101/2022.10.12.511898

Gene markers (3):
CASR, NPSR1, TSPAN12

Cell type: Midi_442, allen brain
Located in: thalamus
